# mucoepidermoid carcinoma

Organism: Danio rerio
Source: Alliance of Genome Resources disease annotations
Evidence codes: IEA electronic annotation

A carcinoma that is characterized by the presence of cuboidal mucous cells, goblet-like mucous cells, squamoid cells, cystic changes, and a fibrotic stromal formation.

Associated genes (5):
- cdh1 (cadherin 1, type 1, E-cadherin (epithelial)): implicated via orthology, IEA based on CDH1 (Hsa)
- cxcr4a (C-X-C motif chemokine receptor 4a): marker via orthology, IEA based on CXCR4 (Hsa)
- cxcr4b (C-X-C motif chemokine receptor 4b): marker via orthology, IEA based on CXCR4 (Hsa)
- dnmt1 (DNA methyltransferase 1): marker via orthology, IEA based on DNMT1 (Hsa)
- si:dkey-30c15.12 (si:dkey-30c15.12): implicated via orthology, IEA based on CDH1 (Hsa)

Identifier: DOID:4531
Synonyms: MEC; mucoepidermoid carcinomas
Parent terms: is a carcinoma; is a Mucoepidermoid Tumor
